# familial erythrocytosis 7

Organism: Homo sapiens
Source: Alliance of Genome Resources disease annotations
Evidence codes: IAGP association of genotype and phenotype

A primary polycythemia characterized by high oxygen affinity hemoglobin and compensatory polycythemia that has material basis in heterozygous mutation in either the HBA2 or HBA1 gene on chromosome 16p13.3.

Associated genes (2):
- HBA1 (hemoglobin subunit alpha 1): implicated, IAGP
- HBA2 (hemoglobin subunit alpha 2): implicated, IAGP

Identifier: DOID:0111631
Synonyms: alpha-globin type erythrocytosis; alpha-globin type polycythemia; ECYT7; ERYTHROCYTOSIS 7
Parent terms: is a primary polycythemia
